# NAIF1 (nuclear apoptosis inducing factor 1)

Organism: Homo sapiens
Source: ChEA3 tissue library, upper GI
Content: genes co-expressed with the factor in samples of this tissue

Co-expressed genes (300):
PABPC1P12, RP11-364M6.1, EPHA8, RP1-152L7.5, CEACAMP10, CCP110, CIMIP2C, PDE6D, SIRT5, HNRNPKP3, DASS-23B5.1, SDSL, STEAP2, MBNL3, LRRC63, LL0XNC01-131B10.2, SLC52A1, SLC10A5, KIF9, HENMT1, ARL4C, ENTPD1, ALG2, RFX8, OR7E36P,
FUT2, RPS23P8, CEP20, TSPAN13, RBKS, VPS37C, RRP9, ABLIM3, GJB4, TRIM54, CFAP46, MTERF1, TUBGCP2, AGTPBP1, SYT9, RSU1, EID3, STAM2, BBS5, RPL39P5, LYPD6B, TSSC2, EIF1AD, MINDY2, HES6,
ARMH1, CYC1, CTNNBL1, HOMER1, PTPRT, PRDX3, RP11-343H5.4, OSTC, STAM, NOL3, AFF1, PRELID3B, TLR3, COX6C, LDAH, CUL3, ANKRD30B, SLAMF7, SPTA1, ARHGAP11B, DUSP14, SLC51A, CALML4, IL17RE, CLEC12A,
METAP1, YIF1B, DEFB1, BARX2, FAF2, ACP7, LYARP1, ZMAT5, ZNF263, RP11-504P24.3, MGC2752, PATL2, DELE1, SLC25A1, SCLT1, CRYZL1, TXNDC9, CFAP221, TUBG2, ZNF408, ADAM11, PCYT2, CABP7, TCAM1P, ACY1,
AC244489.1, FAM220A, LECT2, CD28, NPIPA8, HTN3, CDH12, TCF20, MTFR1, DHCR7, RP11-467J12.4, DBP, ANKLE2, SPCS1, NECTIN2, RPS12P26, POMZP3, STX5, RP3-337H4.6, GCSHP5, ETF1P2, DCXR, RPL36AP10, RP11-894J14.5, MYH4,
SPG21, AGAP1, ATP5F1E, RPL7L1, FAR2P2, CNIH4, RARS1P1, ADISSP, RP11-977G19.10, KIF25, CREB3L2, DMRTA1, IMMP2L, TTLL9, C1orf198, CNTNAP3P1, MASP1, HSD17B10, TUNAR, VANGL1, KPNA6, MARVELD3, CD37, SIGLEC10, SLCO1A2,
EARS2, RALGAPB, TMEM108, CSPG5, GUSBP2, CALM3, ELOC, LARP6, CNPY2, LETM1, VIPAS39, PSMA5, RBM23, FERRY3, SPA17, KMO, SOWAHC, RP11-17M15.2, YIPF6, SFXN1, MZT2B, AASDH, RP11-832N8.1, RPL7P9, INPPL1,
DPF2, CHD9, TACR1, CTSH, FIGN, TMEM144, RAB3IP, TTC21A, CNOT4, RP11-456P18.2, SSB, RP11-824M15.3, CENPBD2P, CEP120, CFAP97D1, PHLDA2, DNAJC11, ZNF233, GLE1, RPS4X, RFK, UPK3B, SH3BGRL3, RPL26L1, SDAD1,
CYTH2, LRRC70, EDIL3, CNOT2, PLCXD1, CDV3, CH507-9B2.3, DCAF8L2, MECR, ARMCX7P, BTBD7, TFAP4, PDE9A, COX6B2, PLEKHH2, RPL18A, RPS6KA6, NANOS1, PDE10A, GASK1A, SPATA33, SNX16, TLR1, ELP2, ATP6V1H,
NGLY1, RP11-468E2.2, SYN2, NAV1, RP11-266L9.4, Z97634.3, RPL12P38, SCX, MYDGF, SFXN4, TMEM209, LRFN1, SLC4A1AP, COX15, CEP126, H2AX, SEH1L, RPL17-C18orf32, TMPRSS13, CWC15, FZD6, YPEL1, RUVBL1, COMT, ITK,
RPS10P20, GCSH, MAPKAP1, S100A13, UFL1, MATCAP1, MC2R, NPIPA7, CH17-5A7.1, TBX19, CALU, NDUFV2, SMDT1, TNNT2, FDX2, D2HGDH, RCBTB2, NRN1, ATG5, CDH26, POLR2J4, RAB7B, ASB9, FOXK2, LRRK2,
CYP2B6, FAABTP, CTSLP2, COX19, AC006335.11, DTWD2, FUS, CTB-63M22.1, CTD-2369P2.10, RP11-1217F2.21, RP11-499O7.4, CTC-327F10.1, RP11-52M17.1, RP4-639J15.2, CYCSP12, RP11-215C7.3, AC016991.1, RP11-432L12.1, CU104787.1, AC018892.8, AL050303.12, IGHVIII-47-1, LYZL2, RP11-56P9.6, IFNA16
